Set: CAPZA1
Species: Homo sapiens
Database: Harmonizome dataset Pathway Commons Protein-Protein Interactions
Description: capping protein (actin filament) muscle Z-line, alpha 1. CAPZA1 is a member of the F-actin capping protein alpha subunit family. This gene encodes the alpha subunit of the barbed-end actin binding protein. The protein regulates growth of the actin filament by capping the barbed end of growing actin filaments. [provided by RefSeq, Jul 2008] (NCBI Entrez Gene Database, 829)
Link: http://www.ncbi.nlm.nih.gov/gene/829
Set type: interacting protein
Association: protein-protein associations from low-throughput or high-throughput protein-protein interaction data
Measurement: association by data aggregation

Genes (1922):
SPEN, ANAPC2, SMARCA4, COPG2, MAP4, PHB2, MTPN, NCBP1, WASHC5, IPO4, ABO, MDC1, FUBP1, RPL32, SAMHD1, CARD10, RALB, RPS20, ANP32B, RPL6, RSU1, EIF4G2, SLC3A2, INTS3, DDB1,
SMC4, DAZAP1, HSP90AA4P, CTPS2, TAF5L, GNPAT, HNRNPA2B1, FLNA, FUS, POLR2C, YTHDF2, DHX9, PNN, EEFSEC, SMARCC2, IPO7, ABCD1, DHX57, AGPAT5, ACLY, PRPF4, CDK13, METTL13, ARHGAP17, STX3,
SEC24C, ZC3HAV1, SEPTIN2, GET3, NTPCR, SDHA, POLR2H, NCAPG, DOCK5, HNRNPA1, CTTN, PICALM, PCMT1, SCCPDH, RNPEP, TUBB3, VCAM1, POLR2A, CYCS, HSPA9, LMNA, ACTR1B, PWP1, FSCN1, HIRA,
SNRPB2, PTGFRN, PCBP1, KRT81, SMARCE1, DCAF1, COASY, CHMP2A, NOP53, NAE1, ATP6V1E1, SUPV3L1, POLR2E, ITCH, BID, CLGN, CAD, TOMM34, EWSR1, OBSL1, BROX, NCKAP1L, TCOF1, CLIC2, RBM17,
RBM15, ARAP1, P4HA2, RPS6KA2, AIMP2, RAD21, ASAH1, EIF4H, PRRC2C, PLS3, TXN, COPE, STXBP2, DYNC1H1, KMT2D, CLTCL1, CPNE3, IQGAP1, NUCLEOLIN, RUVBL1, TRAPPC3, TPX2, DDX5, MRTO4, RPS2,
COPZ1, NIBAN1, PRDX2, NUP153, PSMC4, DDX18, OGDH, ANKHD1, NSUN2, POLR1C, XRCC6, VSNL1, RHOG, SNRPA, TPP1, DEPDC7, DIAPH3, SYNCRIP, H2AC21, PTPN11, LRRC59, USP24, CAND1, DDX47, LMO7,
AURKB, CFL1, CHD3, EIF5B, H2BC11, LMAN2, PFKP, RAD50, ILF2, H1-10, FARSB, CTNNB1, CLINT1, RFC3, TSG101, AP3S1, ALDOA, ABCE1, FNTB, CAP1, COPS5, RPL10A, HSPA8, STXBP3, LONP1,
FAF1, FEN1, PPA1, PRPF3, EEF1D, MACF1, COPG1, RPN2, SKIC8, SLC25A6, PGAM1, SNRPD2, ANXA1, UBE2L3, SGO2, CUL2, ERGIC3, UBA1, RING1, MED12, RIF1, DNM1, ACP1, GAR1, MEMO1,
ITGA2, NQO1, PLCD3, RPL12, PPM1B, NPM1, ARFIP1, MRPL12, PELP1, GALE, S100A8, PSMD13, WASHC2A, WIZ, USP39, PYCR2, NRG1, CLPX, NQO2, OTULINL, EPS8L2, YWHAG, SRSF2, WWP2, MYH11,
KANK2, NELFB, EIF3F, GSTK1, GBE1, ATL3, RCC2, PSTPIP2, SMARCA5, SRSF3, AP2A1, TMED9, THOC1, ELAVL1, BMP2K, EIF4EBP3, CSTF3, REPS1, IGF2BP1, TAF12, RPL29, DNAJC9, TECR, GNA14, PHGDH,
GSTO1, PLK1, ALAD, PRDX3, KPNA2, GRPEL1, SHC1, NOP56, KRT16, SRRM2, PLS1, EMG1, RPL7A, EIF4A1, EIF4E, HLA-A, EXOSC10, SRSF4, ATP2A3, BOLA2, MCCC1, ARHGEF1, TWF2, UBA5, UBA3,
MYC, CLIC5, NACA, VPS33B, RANBP1, GPA33, HLA-B, CLIC1, MAPK1, RPL27A, ZBTB7C, LRRC8C, PPT1, RAB10, UBE3C, TUBB, FNTA, WDR48, HNRNPK, UBE2O, FLNB, STMN1, WRNIP1, CYTH3, CLNS1A,
ENAH, KRT8, PSMC3, MX1, CLDN3, NAPG, UBE2Q1, MYH10, CDC42BPB, SIK2, ABCF1, CD2AP, TIMM50, GLMN, LRRFIP1, MIF, DLST, CPNE1, HSPE1, TSR1, SLC25A24, CAPNS1, MPG, RPA3, RHEB,
EIF3I, TRIM28, CHD4, NCAPD2, SCP2, EIF4A3, SLC25A5, ECT2, THNSL1, COG6, GAPDH, SQOR, CAPG, ERAP1, AK2, HCFC1, IGF2BP3, KRT5, CORO1B, VIM, PLCB3, TUBA8, KRT9, BABAM1, BTAF1,
IPO5, JUP, NDUFA9, CBL, MYL6, GTF2I, RPA2, CNOT8, LAS1L, MDH2, TAF1, SNX5, BRIX1, GCN1, PRDX6, ACOT8, EXOC2, YWHAZ, TARDBP, RPS6KA1, KRT6B, ATP6V1H, TUBB1, AFG2B, DPYSL2,
NUFIP2, DNAJB1, ARF1, ARL1, PPP1CC, DDX3X, ARF5, CIRBP, UBC, CCT4, NIBAN2, SNUPN, KRT19, AFG3L2, VAC14, RAD18, PNP, EML4, CAT, GNB1L, CANX, PIN1, PHLDB1, UBE2NL, MCM7,
CD44, C1QBP, MAGOH, ANAPC1, PBRM1, ZNF638, RAN, CNOT12, PDCD5, FERMT1, MAP2K4, ILF3, AKAP8L, OPLAH, LSM12, SLC1A5, CIAPIN1, AKR1C1, AFG2A, CDK12, MVB12A, TFAM, PLA2G4A, DDX39A, SEC31B,
COPB1, CNOT3, XRN2, ILK, UIMC1, KRT14, EIF3A, DCD, HIC2, RPS12, SUGT1, POLR3E, NONO, IKBKG, ANXA2, MYO6, RHOC, INTS12, CCT5, RFX5, HBE1, TKT, LYPLA1, RAB11B, CUL4A,
MATR3, EIF2B4, IPO9, PSMG1, EEF1G, CSNK2A2, VTA1, BZW2, EIF5, CDC23, DYNC1LI2, NOLC1, LDLRAP1, YWHAQ, MAMDC2, ACTL6A, S100A1, DKC1, PTBP1, EPB41, AGPS, PPA2, H2AJ, ATAD3A, SRSF6,
PAFAH1B2, DGKE, TKFC, CASP10, INTS8, FLOT1, MSH2, STRAP, EEF1A2, ACTG1, TRPV4, HSPD1, ERAL1, KIF11, PPIH, SKIC3, PRP4K, PRPF8, PRMT5, STAT5B, CCT8, PPP5C, PSMD2, SF3A3, SPIN1,
ETF1, RAP1B, B3GAT3, KRT10, FERMT3, S100B, PRKCA, HNRNPU, CES2, ERLIN2, VCL, WASHC4, KRAS, FLOT2, NEDD4, ESD, PARP1, ACIN1, PPIL1, BCL7C, UCK2, YTHDC2, RFC5, STAT1, SORBS1,
DPY30, CPSF6, LPCAT2, TAF9, FBXO6, EPN1, FAM151B, GTPBP1, MYO15B, DHCR24, MRE11, SHOC2, GSN, MAX, ARHGAP4, RCN1, GSDME, TAF15, HSPA12A, KTN1, RPS13, DCTN6, MAP2K3, TNPO2, PIGS,
AP2B1, PARVB, NFIC, FAR2, OGDHL, ZNF326, COMMD5, RPS3, EIF4B, PTPN23, CCT2, SNX2, CTNNA1, OLA1, GARS1, ANAPC7, BRD7, GTF3C1, CHEK1, PIK3R4, DNM3, FYTTD1, NEK9, LRPPRC, C11ORF48,
GNAT3, TRAP1, PSMD1, LASP1, DSP, ATM, COLGALT1, LTN1, CASP3, KPNA1, SMARCD1, CHD8, ACTN3, GALK1, ZCCHC8, PDZD8, RAB21, SEPTIN9, CPSF3, EIF3L, SNRPD1, DNAJB6, NUP188, DYNC1I2, CDC42,
PFAS, ATP1A4, GFPT2, ACTR10, RPL24, SDCBP, MPP1, EIF3K, TIAL1, ARF3, RPL5, IKBKE, LANCL1, SEH1L, PTGES2, NFKB2, PLEK2, PGGT1B, SMC1A, KRT2, ANXA4, PSMD6, COPRS, MRPL17, P4HB,
SRSF7, XPO5, DHX8, SRPK1, PSMA7, PITPNB, LDHA, HEATR3, APEH, MOGS, RPL4, S100A7, RAC1, ERCC1, FCSK, ARFGEF2, TMED1, CHD7, SH3GL2, GPS2, SEC16A, MORF4L1, POLE, RPL8, PFKFB3,
SNRPA1, TMED2, CHERP, STRN3, NAA15, SRSF1, PSMB6, ATXN2L, RPL22, SQSTM1, PCCB, FASN, NRDC, PCBP2, STX7, KARS1, USP9X, RPS6KB2, GTPBP4, RPS15A, ITGB1, RALA, CDK7, FANCI, HSP90B1,
ATP1A3, HSDL2, HBG2, HBA2, SRP68, SRPRA, SMARCC1, NKTR, HELLS, BABAM2, MAP2K7, G6PD, QKI, PI4KA, PRKAG1, NUP205, TUBA1C, HARS1, DGKZ, CASK, MARK2, BRD8, TUBB4A, ANXA11, HSP90AB1,
LRRC40, UPF2, PPIB, EIF3G, RTCB, TUFM, DMAP1, SERPINB6, GDI2, SERPINB8, PRKCB, PRPF40A, TRIP12, APRT, HMGB2, PRKDC, GNAI3, QARS, COPS7A, DSTN, STOM, PTBP3, ESYT2, RPS6KA3, H2BC17,
EDC4, CYFIP1, VDAC2, TANC2, RPL19, PSMB3, RACK1, CALM1, BAG3, EPRS1, WASHC3, KRT1, CKAP5, EPPK1, AGFG1, COPS3, VPS28, IKBKB, ATP2B1, PRR4, TMOD3, ZC3HC1, RBM25, GULP1, SAR1A,
SNRPE, AKAP8, ACSM3, SUMO2, EPCAM, POLDIP2, PKM, NUP214, HSP90AA1, TPM3, RAB5C, FN1, ITPK1, CNOT1, GTF3C3, EEF1A1, TUBA1B, SUGP2, U2AF2, BRD4, KRT33B, NAT10, ATP2A2, USP15, LRWD1,
PCNT, MARCKSL1, NAPA, CD46, PDIA3, PA2G4, MSH6, HSPB1, ARL2, AHCY, WNK1, R3HCC1, GDI1, MDN1, RPS21, H2BC21, IQGAP2, IARS1, EMD, BAZ1A, COPS4, TNFAIP2, PTER, ACTBL2, RNF130,
RPS27, TPD52L2, CSNK1A1, SH3BP1, SNRNP70, SETX, MACROD1, PRPS2, ATP5PO, ALYREF, TOX4, INTS13, VAMP8, PRRC1, HNRNPL, NDC80, PPL, ADNP, VRK1, RBM7, WDR26, PMVK, PCF11, LARP1, NUP107,
ANP32A, HNRNPC, NDUFA5, KIDINS220, EIF6, SRI, SCRIB, KIF27, BAG5, CHD1L, SFXN3, GSPT1, ARHGAP21, FAU, EEF1E1, NACC1, PCNA, DCTN3, SUB1, EIF3M, CSDE1, DIDO1, KRT85, LLGL2, HSPA6,
RAB5A, XPO6, WWP1, PRKACB, H2BC12L, PPP2CB, SHROOM3, COMT, CYTH2, PABPN1, ADAMTSL4, SEC22B, POGZ, DCTN4, IST1, HADHB, RPL3, COG4, DTYMK, KNL1, TRIP13, ADK, TTLL12, HNRNPH1, MRPS28,
NF1, RPS23, ACTA1, SLC25A4, ARHGEF7, OGT, IQGAP3, SIN3A, ATAD3C, COG1, GNAL, HLTF, PELO, PSMA5, DDX21, RBM14, UQCRC2, SLC25A13, MAP3K3, ACTN1, SEC31A, USO1, TRUB1, ACSL5, NECAP2,
ARGLU1, KCTD12, RPS4X, RCN2, GATAD2B, HAUS7, SUPT16H, ANLN, SKA2, NAA38, APOE, TNPO1, RNF2, GFPT1, KIF5C, RAC2, SPTAN1, TCERG1, KRT78, SKA3, HEATR1, TCEAL1, AHNAK, ACTC1, SET,
RPS27L, ITGA3, PSMA4, PSMG2, ETHE1, KIF2C, YBEY, SMARCB1, H4C6, TRRAP, ORC3, SFPQ, AKR7A2, IGHG1, TPR, BRD2, ERH, GSK3B, IGF2BP2, CD9, TIA1, CNOT2, DHX30, HSPA1B, PAK1,
FKBP8, ATP6V1A, ARCN1, TALDO1, ATR, KLC4, MROH1, ARF6, LRBA, NADSYN1, H2BC7, SCAMP3, GATAD2A, FUBP3, ECH1, XRCC5, ANKRD17, HMGA1, TUBB2A, PABPC3, PUF60, RPS25, H1-3, MCC, SRP9,
TMPO, WASF2, RPL18, ITGB4, ACTR3, NSDHL, ARPC3, AP2A2, HNRNPAB, TMOD2, DNAAF5, CYRIB, AP2S1, IDI1, AP1B1, IDH2, TFRC, RPL35, CNOT9, PPP2CA, MTREX, SGPL1, ATG5, USP11, G3BP2,
UPF1, USP48, IDH1, RPS9, PUM2, EZR, RPL17, ATP5F1C, MORF4L2, VPS35, PDXK, SRSF9, ELF2, DUSP23, LRRC47, STAB1, DOCK8, KHDRBS1, NOMO1, PSMD11, NHP2, PAXIP1, PSMD14, MARS1, AGR2,
ASNS, APBB1IP, NAP1L1, PSMA3, PYGB, RRAS, RPL38, SERPINB1, YWHAE, LDHB, CD81, TNRC6B, WAPL, NCSTN, PGK1, RPS10, BUB1, MAGEE2, ARHGEF6, COPA, RPS26, PPP2R2B, SELENBP1, ATP5F1B, SSBP1,
API5, HAT1, OXSR1, CCT3, ARRB2, PFKFB2, SSUH2, POLR3D, NDUFS3, TBC1D4, CCT7, POLR1A, BYSL, EIF3CL, HSD17B4, MAD1L1, PRKACA, SETD3, PDIA6, CAPN2, ACTN4, C11orf58, GEMIN6, EXOC1, UNC45A,
CCDC22, PDLIM5, H2BC13, RBM12, STAG1, CSK, FDFT1, KRT6A, IGF2R, KRT18, ARHGDIB, PPID, GNA12, TP53I3, SDHB, PABPC1, ADD1, RPL13A, DCTN1, DYNC1LI1, JUN, RPA1, SCYL2, MAPRE1, RPS6KA4,
GTF3C4, RNF17, POTEE, COPS8, RPL13, KNTC1, PPP1CB, PLXNB2, NIPSNAP2, SMN2, RPL11, AURKA, MKI67, OSBP, KANSL1, SEC13, DECR1, MYBBP1A, NSF, TGM2, EPS15, SMARCAD1, HNRNPF, RACGAP1, HNRNPD,
TSLIG3A, SF3B1, SMAP2, SMC3, DNAJA2, MYL4, APOL2, RPL21, UBAP2L, SLC2A1, RRM1, WASHC2C, MELK, SUPT4H1, SRM, MAP1B, RPL36, HSP90AB2P, ZW10, NUF2, ACO2, PRMT1, DNM2, NAP1L4, CWC15,
CARMIL1, EIF2S2, RPL23A, TUBB6, HTATSF1, HMGB1, E2F1, ACTA2, GNAI2, PFDN2, USP7, CDK1, CBX3, EIF4G3, FIP1L1, SNAPIN, SSB, PAK4, ENO1, PDCD10, STIP1, RPS11, H2AZ2, THOC2, ACACA,
YWHAH, U2AF1, DPF2, ATP2B2, SNAPC4, NR2F2, ITGA4, TUBB4B, CORO1C, CLP1, IK, SMURF2, EEF2, ARHGAP8, CNBP, RPS24, FHOD1, KDM1A, ETV6, RPS6, LGALS3, CUL4B, SNW1, CNOT10, SNX3,
DOCK2, CELF2, DDX42, HK2, IMPDH2, MRPL43, MCM5, TWF1, ZC3H15, ACTR1A, CNOT6L, SKA1, RBM45, PCM1, MYO1B, CNN2, SRP19, RAB8A, TUBB8, AKT1, PDAP1, AQR, RCC1, ACTR2, RAB35,
STAT3, GNAO1, MSI2, HDLBP, NR2C2, SUN2, AGO3, HNRNPM, RXRB, SDC3, DIAPH1, CRKL, CAPN1, DCTN2, CSNK2A1, MAGED1, PPIA, MYO1D, ATP1A2, PPP2R1A, CPSF4, EIF2S3, KTI12, BCLAF1, MCM4,
MCM6, BAG2, RPS16, ACSL3, TMED10, EIF3B, VPS4B, MACROH2A1, MAPK8, LGALS1, MAPK3, RPL18A, MYH14, SNX1, YWHAB, ST13P4, CDCA4, ST13, GNA13, PIK3R2, PAFAH1B3, CMAS, DDX1, NSUN5, RPL28,
PPP4C, MYO1E, DAP3, TYMS, HAX1, ACTB, DHCR7, SFI1, CCNA1, CDC20, ITGAV, STARD10, RFC4, EFTUD2, RPS18, RPL14, ATP6V1C1, CACYBP, DYNLL1, RPRD1B, KPNB1, H1-1, RSL1D1, RPL10, CARS1,
EFHD2, ERP44, SRSF11, HNRNPA3, AFDN, EIF3D, VARS1, ACAT1, BUB3, TK1, PSMA6, FANCD2, HNRNPDL, CLTA, INPPL1, KLC1, UBL4A, RBM10, CDC37, APOBEC3C, VPS51, SAG, COPS6, HADHA, ANPEP,
RAP2B, CHUK, STAG2, ATP6V1B2, WDR33, CNOT7, MCM3, SEC61B, PRCC, ITGB2, ITGA6, SND1, SREK1, HBZ, MED16, ATP2B4, NCAPH, CKAP4, LIMS1, PLLP, ORC2, ELP1, EIF3H, MLKL, LBR,
DHX15, EPB41L2, PHB1, STK24, U2SURP, MAGED2, PFKM, EXOC7, MRPS6, HNRNPH3, HNRNPCL1, DDX41, MYO1C, CTSH, ANXA7, MCM2, GTF3C2, NCOR2, ARF4, HNRNPA0, PDLIM7, EBNA1BP2, SERPINH1, RAB1A, VCP,
MYL6B, AXIN1, SMURF1, RABL6, NELFCD, MARCKS, TARS1, CPSF7, MLH1, YBX3, SRP72, RUVBL2, DDX19B, PUM1, PSMA1, PPP1R12A, NCKAP1, SLK, YBX1, EHMT1, SCFD2, HNRNPH2, NUP93, IMMT, COPS7B,
PDHA1, ARPC5L, SPINDOC, CTNND1, KRT32, HSPG2, UBA52, SF3B4, POLR1F, ACADVL, PTBP2, SF1, RFX1, UBL5, ALDH1L2, ECPAS, SART1, STK38, TRIM11, AP3B1, TRMT1L, RFC2, BAG6, EIF3E, SARS1,
HCFC2, ATXN10, GRB2, CYRIA, EIF2D, HSPA5, SRP14, SFXN1, LCP1, UBE2N, INTS6, GNB3, ANXA6, EIF2AK4, RIPK3, RIGI, PPFIA1, BCAS2, PRPSAP2, NUDT4, UBE2M, ATAD1, RPLP1, HSPA1L, SNX12,
ALB, PSMD7, SSRP1, SGTA, TCP1, THAP1, IFIT5, SNRNP40, ABRAXAS2, RBBP5, STX4, PRKCD, SNRPD3, NASP, BRCC3, LGALS4, NDUFV2, ZYX, MRPS27, SNAP29, PIP, S100A9, ACBD5, CAPZA2, RNF32-DT,
CDH1, TUBAL3, PLRG1, GEMIN4, CDC5L, MRPL19, MRPL13, CYTH1, TUBG1, CUL1, BZW1, FIG4, UBB, KCNAB1, RPL31, RPL27, ROCK2, RPS19, GNE, PTK2B, PLEC, RPS14, TLN2, TTC9C, SUMO1,
XPO7, ESYT1, SH3KBP1, NCOR1, CAPZB, TMEM33, DNAJA1, UBQLN1, IFRD1, PDS5A, NBN, PCCA, DLD, KHSRP, SLC7A5, NUDT21, BPNT1, RAB11A, F7, SPIN3, WDR77, TMEM109, VDAC1, CDK9, HNRNPR,
TRAF6, ARPC4, SPTBN1, DBN1, LSM3, H1-2, UCHL5, EXOC3, COPB2, TBL1XR1, RPL23, UBR4, PARVA, DDA1, ACTN2, SEC63, CLTB, PRDX4, MBD3, AIP, GART, RPS15, SLC25A1, VPS36, TUBGCP2,
ADAP1, RPS8, RAB7A, SRRM1, SLC25A3, COPS2, EEF1B2, SYK, UBR5, EHD4, CNOT11, STON2, TUBA3E, CSE1L, GRK2, FAF2, SF3B2, NIPBL, CHI3L1, PKP3, CDK3, PRDX1, DNM1L, MTA2, SEC23A,
TTC39B, PGAM5, NDUFA2, PLOD1, SLC25A12, PDHB, TSPAN8, IPO8, KIF21A, HSP90AA2P, ABCF3, APC2, GOLGB1, YY1, TUBA4A, MYO1F, CHCHD2, TLN1, NUP155, ATP5F1A, DDX17, RBM39, UBA7, NUP37, FAR1,
LRRC57, MLF2, WDR18, EIF1B, NR2F6, TMED7, USP10, DRG1, TICAM2, SCAF8, VPS33A, SNAP23, EXOC4, FBL, RANBP2, MOB1A, NUP210, NIPSNAP1, HDAC2, CSNK1A1L, ABRAXAS1, DARS1, M6PR, ARHGAP1, WWOX,
PYCR1, RAB5B, EIF2S1, MYO18A, PDCD6, SEPTIN11, PSME3, SAR1B, ATP4A, RAVER1, RPS3A, THRAP3, PSMC6, RBMX, ATP5ME, VPS26A, EXOSC6, RAB15, CARD9, TRIM21, DDOST, SART3, LARS1, PRKAB1, DDX46,
NARS1, LAP3, RPS28, ATP1A1, ITGA5, IRS4, EHD1, EPB41L3, AGO1, AARS1, FKBP4, CPT1A, CPSF2, G3BP1, HLA-H, LIMA1, GLRX3, CCNA2, ZWILCH, PLAA, CDKN2AIP, RAB11FIP5, NOP58, RBM4, RPS5,
CNOT6, PPP1CA, GTF2B, PPM1D, DNAJC13, CPSF1, PRPF19, H2AC1, MRPS22, MRPS35, XPO4, GRK3, CST4, CCNT1, XPOT, RIOK1, INTS1, ARRB1, SRSF5, PPP2R2A, DOCK1, PABPC4, PIP4K2C, PSMB1, NOP10,
ACTG2, ELMO2, YEATS4, H1-5, ARID1A, LEO1, TAB1, SNU13, PSMD3, MYH9, HP1BP3, BUB1B, HSP90AB4P, RALY, RPL30, RPL15, CSNK2B, ARHGEF2, ACSS2, CORO7, MSN, GNAS, UBXN1, TUBGCP3, TUBA3C,
PURA, KIF4A, APEX1, ERLIN1, GNB1, UMPS, LIN7C, ATG7, DNAJC7, WDR11, GSTP1, RNH1, TPT1, RBBP4, ALDH2, MAP2K2, PSMB2, DDX23, RANGAP1, PAICS, LPCAT1, SURF4, RPSA, HDAC1, PSMC2,
HBG1, MRPS34, EXOC5, CUL3, UBQLN2, GLUD1, MCCC2, ERCC6L, POLR1B, VAPA, STXBP5, XRCC4, RPN1, PSMB5, AP3D1, KIF5B, TUBGCP4, H2BC15, HSD17B10, ELMO1, CDC27, MED12L, LENG9, POLD1, LRRK2,
CTPS1, CDC16, HIP1R, ARNT, SYMPK, NDUFS1, MYL12A, DAB2, RARS1, GET4, VASP, USP34, ATRX, SUPT5H, YES1, PSMC1, NEB, PSMA2, PSD4, DNAJB5, ZRANB2, PKN2, EIF4G1, CDC73, SMG1,
TOP1, SEPTIN7, ILKAP, ALDH1B1, SMAD6, HUWE1, SERTAD4, WDR5, AIMP1, ATP2A1, PTGES3, MVP, CLASP1, SNRPF, RPS17, ATP2B3, TUBA1A, PFKL, MPP2, CTSD, PSMC5, MRPS23, DDX39B, DDX6, RAB6A,
KRT31, CCNB1, GMPS, GPC4, DIMT1, SARNP, SMCHD1, SF3A1, LRRC1, PLEKHO2, TP53BP1, CYFIP2, ALDH18A1, MED4, CHCHD3, RPLP0, ACSL4, SSU72, MTA3, EIF4A2, CBS, LUC7L2, PDCD6IP, PC, PTPN9,
CCT6A, MAP7, SNRNP200, PARP4, IKBIP, SMC2, YLPM1, TAOK1, RCOR1, ACACB, LYPLA2, ARR3, POTEKP, PLIN3, RBM3, SIPA1, RPL7, RAE1, RTRAF, PSMD12, MBNL1, H3-4, TAGLN2, RPS7, ACOT13,
CLTC, MTHFD1, CAMK2D, SF3B3, FLNC, SCYL1, RDX, PHACTR4, NAA10, SNRPB, UBE2S, SERBP1, GPN1, MYL12B, NUDC, RPLP2, SF3A2, SENP3, BLM, PPM1A, UBN1, GTF3C5, PRSS1, ZMPSTE24, PFN1,
KIFBP, PAN2, TTK, BARD1, XPO1, RBBP7, H1-4, SRP54, MINPP1, DDX19A, AP2M1, RECQL4, ADD3, KIF5A, TPD52, BLNK, PPP2R1B, SMARCA2, SEC23B, PRPF6, CHMP4B, HBS1L
